Organism: Xenopus tropicalis
Source: Gene Ontology annotations
Aspect: biological process
Evidence codes: IEA electronic annotation; ISS sequence or structural similarity

Genes annotated directly (2):
- mavs (mitochondrial antiviral signaling protein): acts upstream of or within, IEA
- n4bp1 (nedd4 binding protein 1): acts upstream of or within, ISS

GO term: negative regulation of viral genome replication
Any process that stops, prevents, or reduces the frequency, rate or extent of viral genome replication.
Identifier: GO:0045071
Synonyms: down regulation of viral genome replication; down-regulation of viral genome replication; downregulation of viral genome replication
Parent terms: is a regulation of viral genome replication; is a negative regulation of viral process
Regulates: negatively regulates viral genome replication
